mitotic sister chromatid cohesion, centromeric
Homo sapiens, Gene Ontology annotations

The cell cycle process in which centromeres of sister chromatids are joined during mitosis.

Identifier: GO:0071962
Synonyms: centromeric mitotic sister chromatin cohesion; mitotic sister chromatid cohesion at centromere; sister chromatid cohesion at centromere at mitosis
Parent terms: is a mitotic sister chromatid cohesion; is a centromeric sister chromatid cohesion
Aspect: biological process
Evidence codes: IBA biological aspect of ancestor; IDA direct assay; IMP mutant phenotype

Genes annotated directly (5):
- BOD1 (biorientation of chromosomes in cell division 1): involved in, IMP PMID:24157919
- CDK11B (cyclin dependent kinase 11B): acts upstream of or within, IDA PMID:24436071 | involved in, IDA PMID:38019613
- NAA50 (N-alpha-acetyltransferase 50, NatE catalytic subunit): involved in, IDA PMID:17502424
- SGO1 (shugoshin 1): involved in, IMP PMID:24157919; IBA
- SGO2 (shugoshin 2): involved in, IBA
